Organism: Homo sapiens
Source: Enrichr library Rummagene signatures
Set type: gene sets mined from supplementary tables of open-access papers
Resource: https://rummagene.com/

Labelled down (303):
LAYN CCR7 NCF1B PDK4 CAMKV GPNMB DUSP6 APOBEC3F FCGR2A ADGRE5 IL2RB SLC25A25 RCSD1 APOBEC3D PRB2 GREM1 EIF4B CCL3L3 MARVELD1 MS4A6A PLEK ADGRE2 HSD11B1 FPR1 ITGAX
CPZ MXRA8 BCL2A1 CCR5 BATF CCL11 CAV1 CLK1 P3H3 HTR2B WFDC2 HLA-DMB NOX4 EEF1A1 MGP TAGAP LILRA1 XCL2 APOC3 ITGBL1 CXCR6 COL15A1 TSHZ3 CLDN5 MSLN
DNAJB9 PDLIM3 FCER1G CDH13 LILRB2 ATF1 EGR1 IGFL3 TMED4 TSPAN4 RAB42 NR1D1 HBB LILRA2 ARHGAP25 RHOBTB3 JAK3 AKT3 CCL4L2 MSR1 MEF2C PRB1 PHACTR1 CH25H SLFN13
GIMAP4 DNAJC5B LTF TMEM176A B2M CSF1R CCL4 SGCE HMCN1 CXCL5 MS4A7 IL7R EVI2A USH1G ITIH2 FMO3 VAMP5 SGCA CILP SLFN11 GZMH IFI30 SRGN MYL3 NCF1
ANGPTL2 NLRP7 LRRC25 CD3D GRB7 CXCL9 TSPAN31 SERPING1 GZMB FNDC1 TRAF3IP3 ONECUT1 SLC34A2 ABCG1 PRB3 C1QC SPRY2 CNIH3 SLC16A4 MMP12 IL15 COL10A1 CCL3 LILRA4 CCL13
CD300A EMCN PDZD4 NPC2 DAB2 UBE2L6 PRH2 COL13A1 LCP2 ARHGAP9 LBP ALB RGS16 VPS18 CXCL6 AOC3 MS4A6E STRA6 TNFRSF11B GPR68 CCL18 IL3RA COLEC12 HLA-DQB2 TREM1
COL9A3 BGN TSHZ2 NPR3 HBG1 ITGB7 NCF1C FANK1 GRIN3B TCF21 KCNJ8 NLRP2 HLA-DQB1 CXCL10 IL1R1 CCDC80 APOBEC3B MYO1F SPTA1 CYP3A5 PRH1 RNASE6 IGFBP7 SLC3A2 CPD
AGT NPTX1 ISLR MMP9 CD74 LILRA3 FLI1 CFI SPARC KCNMB4 FGR CCL8 HLA-DOA IGFL2 FBLN2 MGAT4A CRP BCAT1 WDFY1 ITGA11 DUSP29 C1QA GPR84 LILRB1 XCL1
CLEC1A FLT1 CCL26 MSRB3 BAIAP3 PIP CPVL MEIS2 SLC2A3 CCR1 CLEC4A VASH1 CD37 SLC2A14 SPI1 PAPPA LAIR1 CD52 STAT2 HBD LY86 KRT16 HRH1 FAM3C SH3BP5
CCL3L1 TEK GIMAP6 MMP2 ATP6V1E1 BCL6 COLEC11 NGRN TMEM119 HAND2 PDE4B APOBEC3G ASGR1 PLG TDO2 ACP3 HAVCR2 ARL4D LILRB5 UNC93B1 CNTNAP2 APOBEC3H GPC6 SOX17 JCHAIN
ARHGDIB KCTD4 PRB4 H1-10 TM4SF19 ACTG2 COL6A3 KLHL6 POU2AF1 CD2 HDC PCDH20 FGA LHFPL6 CCL2 FST FGG EEF1A1P5 LILRA6 OLR1 GAMT ITIH1 CRELD1 OSM TLL2
CCL21 MMP28 ZNF683 IL2RA HBG2 LAIR2 LAPTM5 CYRIA LSP1 SCRG1 CCL4L1 AIF1 FSTL1 F2 GNG11 TNS3 RAMP1 SPARCL1 CAV2 C1S RGS1 CD3G RASA1 TNFSF4 LIPC
IGFL4 CD93 ST3GAL6

Gene set: PMC4750214-12885 2016 2136 MOESM2 ESM.xlsx-Sheet4-Down-regulated
Study: PMC4750214
